# FSHR

Organism: Homo sapiens
Source: Enrichr library BioPlex 2017
Set type: proteins that physically interact with the named protein or belong to its complex
Resource: http://bioplex.hms.harvard.edu/

Genes (18):
- PPP1R15B (protein phosphatase 1 regulatory subunit 15B)
- UPK3BL1 (uroplakin 3B like 1)
- ABCD4 (ATP binding cassette subfamily D member 4)
- GJA1 (gap junction protein alpha 1)
- SLC12A7 (solute carrier family 12 member 7)
- GP1BB (glycoprotein Ib platelet subunit beta)
- BMPR1A (bone morphogenetic protein receptor type 1A)
- SNX14 (sorting nexin 14)
- PDZD8 (PDZ domain containing 8)
- DAD1 (defender against cell death 1)
- C2CD2L (C2CD2 like)
- ENTREP3 (endosomal transmembrane epsin interactor 3)
- YIPF4 (Yip1 domain family member 4)
- ABHD6 (abhydrolase domain containing 6, acylglycerol lipase)
- FAM241B (family with sequence similarity 241 member B)
- NAGPA (N-acetylglucosamine-1-phosphodiester alpha-N-acetylglucosaminidase)
- DNAJC18 (DnaJ heat shock protein family (Hsp40) member C18)
- EDA (ectodysplasin A)
